Organism: Candida albicans SC5314
Source: Gene Ontology annotations
Aspect: biological process
Evidence codes: IBA biological aspect of ancestor; IEA electronic annotation; IMP mutant phenotype

Genes annotated directly (6):
- YPT72 (Rab family GTPase): acts upstream of or within, IEA
- CAALFM_C402340WA (uncharacterized protein): involved in, IBA
- VRP1 (Vrp1p): acts upstream of or within, IMP PMID:20656786
- VPS1 (dynamin-like GTPase): acts upstream of or within, IEA
- YPT31 (Rab family GTPase): acts upstream of or within, IEA
- VPS16 (tethering complex subunit): involved in, IBA

GO term: vacuole fusion, non-autophagic
The fusion of two vacuole membranes to form a single vacuole.
Identifier: GO:0042144
Synonyms: homotypic vacuole fusion; homotypic vacuole fusion (non-autophagic); homotypic vacuole fusion, non-autophagic; vacuole fusion (non-autophagic)
Parent terms: is a vacuole fusion
